multi-ciliated epithelial cell differentiation
Homo sapiens, Gene Ontology annotations

The process in which a relatively unspecialized cell acquires the specialized features of a multi-ciliated epithelial cell.

Identifier: GO:1903251
Parent terms: is a columnar/cuboidal epithelial cell differentiation
Child terms with annotated genes: lung ciliated cell differentiation (1); de novo centriole assembly involved in multi-ciliated epithelial cell differentiation (5)
Aspect: biological process
Evidence codes: IEA electronic annotation; IMP mutant phenotype; ISS sequence or structural similarity

Genes annotated directly (4):
- CCNO (cyclin O): involved in, IMP PMID:24747639
- DEUP1 (deuterosome assembly protein 1): involved in, ISS; IEA
- E2F4 (E2F transcription factor 4): involved in, ISS
- MCIDAS (multiciliate differentiation and DNA synthesis associated cell cycle protein): involved in, ISS

Further genes annotated to more specific terms (5):
CCDC78 CEP152 CEP63 NFIB PLK4
